# Arp2/3 complex binding (GO:0071933)

Organism: Rattus norvegicus
Source: miEAA, GO Annotations indirect mature

microRNAs (1):
rno-miR-290
